CHEMBL164872
Homo sapiens, DSigDB

Evidence: Therapeutic Target Database

Inhibitor (4):
HDAC6, HDAC1, HDAC2, HDAC4
